Gene set: TG(24:1(15Z)/16:0/22:6(4Z,7Z,10Z,13Z,16Z,19Z))
Species: Homo sapiens
Database: Harmonizome dataset HMDB Metabolites of Enzymes
Link: http://www.hmdb.ca/metabolites/HMDB51963
Set type: metabolite
Association: protein-metabolite associations by manual literature curation
Measurement: association by literature curation

Genes (34):
APOA1, APOA4, APOA5, APOB, APOC3, APOE, CD36, CEL, CES1, CETP, CPT1A, CPT1B, CPT2, DGAT1, DGAT2, LIPA, LIPC, LIPE, LIPF, LIPG, LPL, MGLL, MOGAT1, MOGAT2, MOGAT3,
MTTP, P4HB, PLB1, PNLIP, PNLIPRP1, PNLIPRP2, PNPLA3, PNPLA4, SLC27A1
